# Embramine H1-Antihistamine Action

Organism: Rattus norvegicus
Source: SMPDB, Enrichment Map gene sets
Note: members projected from human orthologs

Genes (7):
Hrh1, Prkcb, Gnaq, Nfkb1, Gnb1, Plcb1, Itpr1

Identifier: SMP0062622
